positive regulation of cytosolic calcium ion concentration
Homo sapiens, Gene Ontology annotations

Any process that increases the concentration of calcium ions in the cytosol.

Identifier: GO:0007204
Synonyms: cytosolic calcium ion concentration elevation; elevation of calcium ion concentration in cytosol; elevation of cytosolic calcium ion concentration
Parent terms: is a regulation of biological quality
Child terms with annotated genes: positive regulation of calcium ion transport into cytosol (12); calcium ion transport into cytosol (11); positive regulation of cytosolic calcium ion concentration involved in egg activation (1); positive regulation of presynaptic cytosolic calcium concentration (1)
Aspect: biological process
Evidence codes: IBA biological aspect of ancestor; IDA direct assay; IEA electronic annotation; IGI genetic interaction; IMP mutant phenotype; ISS sequence or structural similarity; NAS non-traceable author statement; TAS traceable author statement

Genes annotated directly (67):
- ABL1 (ABL proto-oncogene 1, non-receptor tyrosine kinase): acts upstream of or within, IMP PMID:24367707 | involved in, IEA
- ABL2 (ABL proto-oncogene 2, non-receptor tyrosine kinase): acts upstream of or within, IMP PMID:24367707 | involved in, IEA
- ADCY5 (adenylate cyclase 5): involved in, IMP PMID:24740569
- ADRA1A (adrenoceptor alpha 1A): involved in, ISS; IBA
- AGTR1 (angiotensin II receptor type 1): involved in, IDA PMID:1567413; IBA
- AVPR1A (arginine vasopressin receptor 1A): involved in, TAS PMID:8106369; IBA; IEA
- AVPR1B (arginine vasopressin receptor 1B): involved in, TAS PMID:7929452; IBA
- BDKRB1 (bradykinin receptor B1): involved in, TAS PMID:8063797
- BDKRB2 (bradykinin receptor B2): involved in, TAS PMID:10653985
- C1QTNF1 (C1q and TNF related 1): involved in, IDA PMID:18171693
- C3AR1 (complement C3a receptor 1): involved in, TAS PMID:8702752; IBA
- C5AR1 (complement C5a receptor 1): involved in, TAS PMID:8702752; IBA
- CACNA1A (calcium voltage-gated channel subunit alpha1 A): involved in, IDA PMID:10753886
- CACNA1C (calcium voltage-gated channel subunit alpha1 C): involved in, IDA PMID:12130699
- CALCA (calcitonin related polypeptide alpha): involved in, IDA PMID:17983652
- CALCR (calcitonin receptor): involved in, IDA PMID:8078488; IBA
- CCKBR (cholecystokinin B receptor): involved in, IDA PMID:10913157
- CCL1 (C-C motif chemokine ligand 1): involved in, IDA PMID:1557400
- CCL2 (C-C motif chemokine ligand 2): involved in, IDA (occurs in monocyte) PMID:25411203
- CCR1 (C-C motif chemokine receptor 1): involved in, IDA PMID:10734056; IBA
- CCR2 (C-C motif chemokine receptor 2): involved in, TAS PMID:9548499; IBA
- CCR3 (C-C motif chemokine receptor 3): involved in, TAS PMID:9302298; IBA
- CCR4 (C-C motif chemokine receptor 4): involved in, TAS PMID:7642634; IBA
- CCR5 (C-C motif chemokine receptor 5): involved in, TAS PMID:10201901; IBA
- CCR6 (C-C motif chemokine receptor 6): involved in, TAS PMID:9223454; IBA
- CCR7 (C-C motif chemokine receptor 7): involved in, TAS PMID:9153236; IBA
- CCR8 (C-C motif chemokine receptor 8): involved in, TAS PMID:9417093; IEA; IBA
- CCR9 (C-C motif chemokine receptor 9): involved in, TAS PMID:10229797; IBA
- CD24 (CD24 molecule): involved in, IDA PMID:2153173; IDA PMID:8223854
- CD52 (CD52 molecule): involved in, IDA PMID:8223854; IBA
- CD55 (CD55 molecule (Cromer blood group)): involved in, IDA PMID:8223854
- CHRNA10 (cholinergic receptor nicotinic alpha 10 subunit): acts upstream of or within, IGI with CHRNA9 PMID:18420419
- CHRNA9 (cholinergic receptor nicotinic alpha 9 subunit): acts upstream of or within, IGI with CHRNA10 PMID:18420419
- CIB2 (calcium and integrin binding family member 2): involved in, IDA PMID:23023331; IDA PMID:26173970
- CXCL13 (C-X-C motif chemokine ligand 13): involved in, IDA PMID:11554781
- CXCL17 (C-X-C motif chemokine ligand 17): involved in, IDA (occurs in monocyte) PMID:25411203
- CXCL8 (C-X-C motif chemokine ligand 8): involved in, NAS PMID:37433790
- CXCR1 (C-X-C motif chemokine receptor 1): involved in, NAS PMID:37433790; IBA
- CXCR2 (C-X-C motif chemokine receptor 2): involved in, NAS PMID:37433790; IBA
- CXCR3 (C-X-C motif chemokine receptor 3): involved in, TAS PMID:10903743; IBA; IEA
- CYSLTR1 (cysteinyl leukotriene receptor 1): involved in, TAS PMID:10391245
- EDNRA (endothelin receptor type A): involved in, TAS PMID:1849646
- F2RL1 (F2R like trypsin receptor 1): involved in, IDA PMID:10725339; TAS PMID:8615752; ISS; IEA
- FFAR1 (free fatty acid receptor 1): involved in, IDA PMID:24742677; IBA
- FFAR4 (free fatty acid receptor 4): involved in, IDA PMID:22282525; IDA PMID:24742677; IDA PMID:27852822; IBA; 1 more
- GALR2 (galanin receptor 2): involved in, TAS PMID:9685625; IEA
- GLP1R (glucagon like peptide 1 receptor): involved in, IDA PMID:7589461
- GPR35 (G protein-coupled receptor 35): involved in, IDA (occurs in monocyte) PMID:25411203; IMP PMID:25411203
- HMGB1 (high mobility group box 1): involved in, IDA PMID:22370717
- KNG1 (kininogen 1): involved in, IDA PMID:16014619
- LPAR1 (lysophosphatidic acid receptor 1): involved in, TAS PMID:9804623; IEA
- LPAR2 (lysophosphatidic acid receptor 2): involved in, TAS PMID:9804623; IEA
- LPAR3 (lysophosphatidic acid receptor 3): involved in, TAS PMID:10488122; IEA
- MCHR1 (melanin concentrating hormone receptor 1): involved in, TAS PMID:10421367; IEA
- MIR199A1 (microRNA 199a-1): involved in, IMP (occurs in smooth muscle cell; occurs in pulmonary artery; occurs in endothelial cell; occurs in pulmonary artery) PMID:27038547
- NPY (neuropeptide Y): involved in, IDA PMID:1321422
- P2RY4 (pyrimidinergic receptor P2Y4): involved in, TAS PMID:8537335
- PLCZ1 (phospholipase C zeta 1): involved in, IMP PMID:26721930; IMP PMID:28270562
- PROK2 (prokineticin 2): involved in, TAS PMID:12728244
- S1PR3 (sphingosine-1-phosphate receptor 3): involved in, TAS PMID:9409733
- SAA1 (serum amyloid A1): involved in, NAS PMID:7561109; IDA PMID:9892621
- TAC1 (tachykinin precursor 1): involved in, IDA PMID:12716968; IDA PMID:8957234; IBA; IEA
- TAC4 (tachykinin precursor 4): involved in, IDA PMID:12716968; IBA
- TACR1 (tachykinin receptor 1): involved in, IDA PMID:12716968; IEA
- TBXA2R (thromboxane A2 receptor): involved in, IBA; IEA
- TRPV4 (transient receptor potential cation channel subfamily V member 4): involved in, IDA PMID:18458941; IEA
- XCR1 (X-C motif chemokine receptor 1): involved in, TAS PMID:9632725; IBA

Genes annotated directly: involved in, IBA (28):
GPR33 ACKR2 FPR3 CXCR4 CXCR6 ADRA1B PTGFR GPR32 GPR32P1 C5AR2 PTGIR CX3CR1 PTGER4 CCR10 ACKR4 PTGDR CCRL2 CMKLR1 ADRA1D FPR2 ACKR3 FPR1 AVPR2 PTGER3 PTGER1
OXTR CXCR5 PTGER2

Genes annotated directly: involved in, IEA (25):
AVP, CD38, EDN1, EDNRB, GALR1, GATA1, GATA2, GIPR, GNAT2, GNG3, GRM5, HCRT, HRH4, HTR2A, IL2, ITGAV, JAK2, LRP6, NMB, NMU, NPFF, OXT, PKD1, SWAP70, TRPC5

Genes annotated directly: involved in, ISS (7):
ADCY8, ESR1, NPTN, TRPM4, DLG4, ADCYAP1, ITPR3

Genes annotated directly: involved in, ISS; IEA (8):
CD36 SPPL3 CAV3 P2RY1 GHRL F2R GPER1 SELENOT

Complexes and other annotated entities (2):
- CXCL8-CXCR2 receptor-ligand complex: involved in, NAS PMID:37433790
- CXCL8-CXCR1 receptor-ligand complex: involved in, NAS PMID:37433790

Further genes annotated to more specific terms (23):
- SLC8A3 (solute carrier family 8 member A3)
- CAV1 (caveolin 1)
- CD4 (CD4 molecule)
- P2RX4 (purinergic receptor P2X 4)
- P2RX3 (purinergic receptor P2X 3)
- JPH1 (junctophilin 1)
- CDK5 (cyclin dependent kinase 5)
- CACNA2D1 (calcium voltage-gated channel auxiliary subunit alpha2delta 1)
- JPH2 (junctophilin 2)
- PLA2G1B (phospholipase A2 group IB)
- GRIN1 (glutamate ionotropic receptor NMDA type subunit 1)
- ASPH (aspartate beta-hydroxylase)
- JPH3 (junctophilin 3)
- ADCYAP1R1 (ADCYAP receptor type I)
- P2RX5 (purinergic receptor P2X 5)
- CACNB3 (calcium voltage-gated channel auxiliary subunit beta 3)
- RYR2 (ryanodine receptor 2)
- TRPC3 (transient receptor potential cation channel subfamily C member 3)
- TRPV5 (transient receptor potential cation channel subfamily V member 5)
- JPH4 (junctophilin 4)
- P2RX7 (purinergic receptor P2X 7)
- P2RX2 (purinergic receptor P2X 2)
- SLC8A1 (solute carrier family 8 member A1)
